GO term: epithelial cell differentiation involved in kidney development
Species: Danio rerio
Database: Gene Ontology annotations
Description: The process in which relatively unspecialized cells acquire specialized structural and/or functional features of an epithelial cell that characterize the cells of the kidney as it progresses from its formation to the mature state.
Identifier: GO:0035850
Parent terms: is a epithelial cell differentiation; is a cell differentiation involved in kidney development
Child terms with annotated genes: mesenchymal to epithelial transition involved in metanephros morphogenesis (4); nephron tubule epithelial cell differentiation (6); glomerular epithelial cell differentiation (24)
Aspect: biological process
Evidence codes: IMP mutant phenotype

Genes annotated directly (2):
- inpp5e (inositol polyphosphate-5-phosphatase E): acts upstream of or within, IMP PMID:27401686
- ezrb (ezrin b): acts upstream of or within, IMP PMID:27401686

Further genes annotated to more specific terms (33):
tfap2a, apol1, gla, kirrel2, irx3b, kmo, myh9a, iqgap2, shroom3, slc43a1a, thsd7aa, hand2, etv4, kank2, sall1a, clvs2, etv5a, prkci, osr1, mpped2, sall3b, srgap2, foxc1a, glcci1b, inf2,
brca2, tyro3, lmx1bb, coq8b, prkceb, sall3a, anln, sall1b
